# Human rhinovirus B72 3D

Organism: Homo sapiens
Source: Enrichr library Virus-Host PPI P-HIPSTer 2020
Set type: human proteins that interact, or are predicted to interact, with a virus or viral protein
Resource: http://phipster.org/

Genes (31):
CTNNB1, HSPA4, EGFR, YWHAQ, STAT3, MSN, CAND1, SKP1, TERF2, ELAVL1, SUMO2, GRB2, POU2F1, PSMD1, APP, ATM, EZR, HBM, CDK2, RAD23B, PLS3, BAG3, CD8A, UBC, TP53,
BRCA1, NPM1, CUL3, ESR1, CUL1, TAP2
